# abnormal tongue morphology

Organism: Mus musculus
Source: Mouse Genome Informatics, Mammalian Phenotype annotations of single-gene genotypes

any structural anomaly of the mobile mass of muscular tissue and surrounding epithelial tissue occupying the cavity of the mouth and forming part of the floor

Genes whose perturbation gives this phenotype (30):
- Lgr5 (leucine rich repeat containing G protein coupled receptor 5): Lgr5<tm1Ah>/Lgr5<tm1Ah> PMID:17934449
- Impa1 (inositol (myo)-1(or 4)-monophosphatase 1): Impa1<Rgsc01846>/Impa1<Rgsc01846> PMID:24554717
- Ift27 (intraflagellar transport 27): Ift27<tm1b(EUCOMM)Hmgu>/Ift27<tm1b(EUCOMM)Hmgu> PMID:25446516
- Trp53 (transformation related protein 53): Trp53<tm1.1Tldo>/Trp53<tm1.1Tldo> PMID:23770245
- Sox2 (SRY (sex determining region Y)-box 2): Sox2<tm1Lpev>/Sox2<tm3Lpev> PMID:17015430
- Large1 (LARGE xylosyl- and glucuronyltransferase 1): Large1<myd>/Large1<myd> PMID:939913
- sho (shorthead): sho/sho PMID:13893329
- Edn1 (endothelin 1): Edn1<tm1Utj>/Edn1<tm1Utj> PMID:8152482
- Col7a1 (collagen, type VII, alpha 1): Col7a1<tm1Lbt>/Col7a1<tm1Lbt> PMID:18382769
- Krt4 (keratin 4): Krt4<Bcc1>/Krt4<Bcc1> PMID:16858417; Krt4<Bcc1>/Krt4<+> PMID:16858417
- Fgf10 (fibroblast growth factor 10): Fgf10<tm1Wss>/Fgf10<tm1Wss> PMID:15199404
- gpg3: gpg3/gpg3 PMID:19235720
- Wnt10a (WNT family member 10A): Wnt10a<tm1.1Smr>/Wnt10a<tm1.1Smr> PMID:28589954
- Krt13 (keratin 13): Krt13<em1Hcha>/Krt13<em1Hcha> PMID:32758484
- Prdm16 (PR domain containing 16): Prdm16<Gt(OST67423)Lex>/Prdm16<Gt(OST67423)Lex> PMID:20007998; Prdm16<csp1>/Prdm16<csp1> PMID:20007998
- Galnt3 (polypeptide N-acetylgalactosaminyltransferase 3): Galnt3<tcal>/Galnt3<tcal> PMID:22912827
- Met (met proto-oncogene, receptor tyrosine kinase): Met<tm1Cbm>/Met<+> PMID:7651534
- Tmem107 (transmembrane protein 107): Tmem107<tm1Lex>/Tmem107<tm1Lex> PMID:28954202
- Nf1 (neurofibromin 1): Nf1<Mhdadsk9>/Nf1<+> PMID:12533510
- Egfr (epidermal growth factor receptor): Egfr<tm1Mag>/Egfr<tm1Mag> PMID:7618084
- Cilk1 (ciliogenesis associated kinase 1): Cilk1<tm1a(KOMP)Mbp>/Cilk1<tm1a(KOMP)Mbp> PMID:24853502
- Sall3 (spalt like transcription factor 3): Sall3<tm1Apm>/Sall3<tm1Apm> PMID:15282310
- Fgfr2 (fibroblast growth factor receptor 2): Fgfr2<tm1.1Dsn>/Fgfr2<tm1.1Dsn> PMID:15199404; Fgfr2<m1Sgg>/Fgfr2<m1Sgg> PMID:20503384
- Ctnnb1 (catenin beta 1): Ctnnb1<tm1.2Wvv>/Ctnnb1<tm1.2Wvv> PMID:21307168
- Fuz (fuzzy planar cell polarity protein): Fuz<Gt(OSTGST001398)Lex>/Fuz<Gt(OSTGST001398)Lex> PMID:21935430
- Cplane1 (ciliogenesis and planar polarity effector 1): Cplane1<b2b012Clo>/Cplane1<b2b012Clo> PMID:25877302
- Sfn (stratifin): Sfn<Er>/Sfn<Er> PMID:479550
- Dsg3 (desmoglein 3): Dsg3<sqk>/Dsg3<sqk> PMID:25542773
- Lmna (lamin A): Lmna<Dhe>/Lmna<Dhe> PMID:20376364
- Cacna1s (calcium channel, voltage-dependent, L type, alpha 1S subunit): Cacna1s<mdg>/Cacna1s<mdg> PMID:14300095

Further genes annotated to more specific terms (92):
Tgfbr3 Hand2 Gata3 Irf6 Acan Stac3 Atp2a2 Tmem209 Hoxc13 Six1 Itgb4 Bdnf Golgb1 Prickle1 Sharpin Dph1 Foxf2 Slc35d1 Crkl Sim2 Creb3l2 Pitx1 Nedd4 bd Fgf9
Bnc2 Ece1 Lamb3 Slc27a4 Col11a1 Shroom3 Krt5 Cyp51 Dyrk2 Vps4a Trp63 Hnrnpa1 Hoxa3 Gsc abn Tbx22 Ehbp1l1 Ednra Strada Slc25a1 Sh3pxd2a Wdr11 Pou2f3 Dlx5 Rcn3
Pou2af2 Otx2 Nubp2 Edar Wnt5a Capn6 Ngfr B9d2 Pthlh Entpd2 Psph Morc2a Axin2 Fgfr1 Krt6a Papss2 Pomgnt1 Gab1 Satb2 Dpp9 Elp1 Slc26a2 Gas2l2 Krt36 Lrp6
Krt6b Ubn2 Sptbn1 Hhat St14 Pax3 Klf4 Krt16 Hoxa2 Pth1r Dst Rspo2 Rpgrip1l Kdf1 Slc35a3 Ryk Sox9

Identifier: MP:0000762
Parent terms: is a abnormal mouth morphology; is a abnormal digestive system morphology
Child terms with annotated genes: abnormal tongue epithelium morphology (27); abnormal tongue muscle morphology (15); absent tongue (7); increased tongue size (3); decreased tongue size (23); bifid tongue (2); bifurcated tongue (2); increased tongue tumor incidence (1); tongue ankylosis (5); short tongue (8); glossopalatal ankylosis (1); abnormal tongue position (34); abnormal median sulcus of tongue morphology (1)
